Organism: Homo sapiens
Source: miEAA, miRTarBase mature

microRNAs (3):
- hsa-miR-29b-3p
- hsa-miR-335-5p
- hsa-miR-124-3p

microRNA set: LOXL4
